# hsa-miR-518d-5p

Organism: Homo sapiens
Source: Harmonizome dataset TargetScan Predicted Nonconserved microRNA Targets
Set type: microRNA
Association: target gene-microRNA associations predicted using nonconserved miRNA seed sequences
Measurement: association by computational motif search

Genes (379):
ACSM3, SALL4, AHI1, SFT2D3, CRYBA1, MSH5, SCNN1B, RP1, MAP4K3, AKAP6, CDCP2, TMPRSS15, PRXL2A, IGFBP1, ZNF124, DHPS, TMEM65, CHORDC1, AKAP5, MORC1, ZCCHC10, GHSR, FBXO40, NRCAM, SAV1,
WDPCP, ESCO2, SYDE2, MUC21, ZNF257, AMZ2, IGFL4, PRRC1, DKK1, TP53BP2, RSL24D1, TFRC, UACA, RANBP2, NDUFC2-KCTD14, LRRC28, DSC1, DISC1, RHOBTB3, SFRP4, HUNK, CDC5L, BATF3, TRIM10, RELL1,
CYLC2, PI4K2B, MIOS, ACSL4, TRIOBP, LYN, CASD1, DLL3, SIKE1, DNMBP, FBXO34, DEPDC5, ENDOU, RAD51AP1, ESM1, THTPA, PPM1B, ZNF45, TCHP, EYS, ELOVL6, ANKRD12, TMEM42, RRM1, TMPRSS11E,
PRPF38A, HARS2, GALNT11, KBTBD4, CCDC179, FLG2, NUDT4, PDZK1, PRDM15, FAM131B, INTS14, PBDC1, OGA, ZNF136, RIOX2, ODF2, CREG2, GPX6, PTPN21, ANKRD28, TPD52L3, TRPA1, ADAM17, CCNL1, CYP51A1,
ACTC1, ZNF112, CCER1, RNF41, SEMA6A, NUAK2, IPO9, CLEC3A, GINS2, PUM2, LPGAT1, MRC1, LARP4B, CABLES2, NAT10, NLRX1, TBR1, TACR3, GRWD1, WFDC12, ATF3, AP3M2, ZIC1, POLR3H, PPP2R3A,
CD2BP2, PEX12, CPSF2, TMEM53, SMAD5, GIPC3, SLC25A33, TGOLN2, RB1CC1, CD302, RNF111, CPPED1, MSANTD4, COX20, PEF1, AARSD1, FBXL2, RABGAP1, PAICS, GOLPH3, LY75-CD302, MYO5A, PRX, SYT1, JUP,
ABHD12, CXCL11, ADAM9, ETV6, PPP4R3B, PRKDC, UBE2I, CFLAR, TNFAIP3, GRM6, RPL27A, TNFSF15, ATP11A, SLC39A6, TRAF6, ZNF507, LHFPL5, CNTNAP1, FAM114A2, CKAP5, KIF4B, RPS20, NFKBIZ, LCP1, NXPE3,
ZNF367, CD9, SEMA3G, IFRD1, EVA1A, BLVRB, MTHFS, EPB41L5, FUT1, ZNF546, WDFY1, PHKA1, ZNF823, WDR73, CEBPA, CD2AP, PAK2, ECHDC1, RALGAPA1, ZNF519, SF3B3, NCOA2, C5orf63, CD72, PPP1R9A,
ZNF566, DOCK5, CEP44, ZNF512, EIF2AK1, FBXO43, AFG1L, ATP2A2, ACACA, NME9, ST20-MTHFS, ELP4, REXO1, ASPHD2, COL3A1, APOA2, POLR2J, MCF2L, ZNF716, CALN1, AIPL1, NAA20, LMNA, TAS2R50, C6orf136,
ODAPH, PHOX2B, SNX15, FAM174B, CIRSR, NOX5, APBA2, SLC25A30, COXFA4, NCEH1, RTL4, ZBED2, IP6K2, TTC31, RABIF, ALKBH8, DDHD2, MSR1, MMGT1, STARD7, ELL2, PRRG1, HNRNPDL, PGM3, M6PR,
CCT5, CDH8, PLAAT5, CHAT, ZSCAN25, TLR2, PDZD4, RPS23, MANEA, GGA3, FLI1, EEF1E1, CNTLN, MANEAL, ITGB1BP1, SCAF11, CYP2C18, CCDC144NL, ZFP64, FAM124A, INA, UBE2K, NOS3, ZNF331, SLC39A9,
TBX5, HMX1, RASGRP3, TMPPE, ELMO1, PHF14, MYL1, SHISA9, XDH, FSAF1, CDYL, DCTPP1, MAL2, CNNM3, RSAD2, KRT32, BAIAP3, DNM3, CLK4, GLO1, BACH1, ZNF22, F13A1, BTBD7, GFRA2,
DPP6, NF1, SLC16A1, RAB3IP, GBP6, SCN1A, SHE, RAB23, XKR8, PBOV1, HACD4, PPP1R3G, MXD1, WDR64, ELAC1, PGPEP1L, COL4A6, C7orf33, DBNDD2, SLC25A6, BMPR1A, NCOA1, SORBS2, IL18RAP, POU2F3,
CAPN6, CD24, ZNF609, FCRL1, NLGN4Y, NLGN4X, SIRPG, HHLA1, NRXN3, LAMC2, TESMIN, NUDT21, ZNF169, EFS, TERF2IP, EFNB2, E2F7, ANK2, EPPIN, NRXN2, NCBP3, MYO3B, NFS1, HIPK3, GAD2,
KCNRG, TNFSF10, SUV39H2, NPY2R, HAUS6, OXCT2, PLN, PAX7, DCUN1D2, CYTIP, MMP1, EFHC2, ASCL1, SLC19A4P, NEK5, CD44, RAI14, ZNF678, WDFY3, CTBS, TANC2, DISP2, ABCC9, RBM27, NYAP2,
ASF1A, RIPPLY1, TYW2, RBM41

Link: http://www.targetscan.org/cgi-bin/targetscan/vert_70/targetscan.cgi?mirg=hsa-miR-518d-5p
